NR4A2::RXRA
Homo sapiens, Harmonizome dataset JASPAR Predicted Human Transcription Factor Targets 2025

Link: https://jaspar.elixir.no/matrix/MA1147.2
Set type: transcription factor
Association: target gene-transcription factor associations predicted using known transcription factor binding site motifs
Measurement: association by computational motif search

Genes (2500):
TRPM4, H4C15, DKKL1, PAGE4, EGFL7, DHRSX, NCAPG2, IL25, R3HDM4, GRK2, ZBED1, ZFPM1, SLC6A20, IL3RA, PLCXD1, KCNJ14, OR8B4, RAB43, EFNB1, LRRC23, H3C7, ADAMTSL5, ADGRG5, SLC25A6, NT5C1B-RDH14,
EPHA1, USP9Y, ZNF679, ARHGAP30, MUS81, CERS3, KLC3, PPP3R2, APOA5, CSHL1, DYNLT4, NEK3, VWCE, DPEP3, SMIM29, ATG2A, SPINT1, RNASEH2A, FAM25G, ETF1, IL1R1, MRLN, TTF2, LILRB5, OPN1MW3,
HERPUD2, GPIHBP1, MISP, SULT2B1, ERLN, SLC6A8, OR51S1, RPL39L, NPIPA2, KAT2A, DPP8, BUB1B, LHFPL5, PROC, ZNF513, NEURL2, ARL6IP1, DNAJC11, PRICKLE1, ZNF181, PADI4, NANOS2, ASS1, MMACHC, WBP2NL,
CHAD, MOGAT3, MRPL37, BCL11B, KANSL1, PITPNB, DUOX2, PTGDS, TTC12, ETFB, LOC107987479, VBP1, SOX10, SLC24A4, SLC6A18, SLC46A2, GH2, OLA1, TMEM255B, SIGLEC9, MYO7A, PRKD2, IL10, SCN1B, GH1,
FAM47E-STBD1, ELF3, MOCOS, GTSE1, PRDX3, QRFPR, RASIP1, PRKRA, PJVK, CRY1, EID3, ADCY2, REXO2, FAM162A, ARAP2, USF3, APLP2, CSH2, CSH1, CAPZB, TMIE, ZNF385B, CHST8, NKPD1, MRPS2,
UBL4A, TOR4A, CPLX1, VGF, SPACA4, SLC9A3, HERC3, SH3D19, ARPIN-AP3S2, TMEM86B, DCAF5, TNNI3, PPP2R5B, CLASP1, SMIM5, ACTL9, LCN15, FKBP14, PCNX4, EPAS1, HRNR, MSANTD4, STX5, FTCD, FAM216A,
HID1, MAGEC2, H2AC11, SIX4, KPTN, ANAPC11, RBAK-RBAKDN, STK24, NUMBL, MRPL40, CUX1, APIP, CLDN15, H2AB2, CTSZ, RIPK2, ZNF296, GPHRA, KRT79, CHRNB1, HTR1B, SAA2, ORMDL3, SULT1A2, GALNT15,
PDK3, HRCT1, SERPINH1, TPPP2, DEFA4, HSPB9, RBM24, SFRP2, EPX, SULT4A1, DOK7, TBC1D26, KRT24, PSG6, OGFR, CFAP157, HSD17B4, ARAP1, UROC1, ICMT, CALHM1, BLCAP, SEH1L, CASKIN2, TRIM33,
NKIRAS1, DUSP29, SELL, POTEB3, TMEM161B, GOLGA8H, CHIT1, BGLAP, MYO7B, ZNF730, TAF11L7, LRIG2, SPAM1, MUC22, GPRIN1, RNF123, ZNF835, WDR97, GAGE2E, PXMP2, SACK1E, FAM167B, DUOXA2, MT3, GPR179,
FMNL3, DAAM2, CLUH, EDC4, TSSK1B, WNT3, WNT9B, POFUT2, XAGE1A, SYNE4, OXGR1, CRIPTO3, GGCT, ALDH1A2, KCNJ5, CCL16, PAGE1, TMEM205, CFB, CDK9, ABHD8, TELO2, UNKL, TLR5, SPAAR,
TCF7L2, DUSP3, DKK1, BAG4, LSM1, NUDT8, REM1, ASPA, ZNF132, SALL4, CIC, WASL, VMAC, IL27RA, OR56A4, ARHGEF16, PRR33, BLTP3B, PCDHB11, RCVRN, CDH15, OCLN, PWWP2B, CMSS1, ZFYVE21,
EPB41, RDH16, CCNL1, TAF6, RTEL1, WAPL, NKX6-2, ZFAND3, C5AR1, LANCL3, RAB35, SHANK2, PLOD1, FIGLA, TMEM14A, CIMAP1B, OXT, KDM6B, NPAP1, PRTN3, LRRC10, POLR3A, TOX, ERCC6L, HLA-C,
VMA21, FAM107A, BTC, ATOH8, RNF207, MPZ, SBSN, CA4, ST3GAL5, MYG1, H2BC14, MAP3K8, VARS2, PRLHR, WWC3, PCP4L1, SIGLEC16, OR2AT4, MOGAT2, ZNF479, CYP1A2, PLEKHN1, OR1A1, GOLGA8J, GOLGA8T,
GOLGA8Q, GOLGA8N, HSPB7, SIGLEC11, BTBD19, OVCA2, GLOD4, MRM3, KCTD11, SULT1A3, KCNMB3, ACP2, CRYBA2, EMC3, GATD1, PIM2, KCNK16, TNFRSF12A, TINAG, KIF26A, KRT17, SLC4A10, SLC38A3, FASTKD1, ADAMTS16,
BCAM, SIGLEC7, AVPR1A, GTF2H5, CTSF, ELAVL1, SLIT3, GGNBP2, CPLX3, MTA1, EFNA3, CREBRF, OR2D2, TSC1, SYT13, RBBP7, MBOAT1, IPO13, NECTIN4, CUL9, DUSP13B, RGS2, SLC25A2, CALB1, SBDS,
COL20A1, LRRC10B, LTBP3, KIAA2013, SERPINA6, C1QC, PAEP, HADH, ADIG, PCDHA6, ZC3H12A, MTMR9, LRRC41, HNF1A, BAK1, RNASE1, ZNF566, TYROBP, GPR152, DEFB1, ZFP91, LPXN, TFPI, DSG2, ZNF24,
P2RY6, FAM47C, LRP5, TRIB3, NDUFC2, BOD1L2, SLURP1, TMEM67, ASPH, SNTN, TNNT3, NHLH1, NEFL, DHX34, CATSPER4, ZNF316, MIDEAS, CEMIP2, NIT2, LTBP1, SLC16A6, REEP4, NXNL2, PDZRN4, HPX,
NOL6, SYCP2, MECR, FSIP2, SLC25A28, SLC17A7, IGF2, CXCR3, UBE2D2, LOC102724428, ACD, DGKK, DDX50, PDE12, PRKCA, XBP1, RABL3, SLC18A2, CUEDC2, CERS6, CD300E, USHBP1, MYH13, HOOK2, TOX4,
ARR3, NPIPB9, TMEM120B, RAB11FIP3, MSANTD2, PEX16, SHCBP1, TMEM120A, ZNF674, PEDS1, SACK1A, OR10AD1, LAMA4, RNF183, CKB, LRP12, IGLL1, SFTPB, MCAT, ISG15, STK4, SEPTIN5, PXK, PEX12, TMSB15C,
TMF1, RGS9BP, POM121, SRPK1, RUFY2, ASMTL, NTNG2, CBFA2T3, CSF2RA, ACSL6, DNAAF10, CTSE, ZNF844, L2HGDH, DMAC2L, SLC2A4, EXOSC5, ZFYVE26, SHISAL2A, CIZ1, TWF2, KDELR2, ARPC4-TTLL3, LIM2, SSH3,
GALNS, TBC1D2, FOXC2, TMEM210, LSM10, EPHA8, STMN1, TBC1D3G, DUT-AS1, ISLR, ALS2CL, NEURL1B, COL7A1, P2RX4, KRT19, IL17F, GJB3, PRAMEF26, ULBP2, OBP2B, ARSG, SPSB3, APLP1, GNL1, STK25,
SH2D5, PRDM14, FBL, MAPK6, FAAP100, PYGO2, ALDH4A1, IFIT1B, SLC23A1, POLR1D, GALNT10, HYAL2, C1D, LDLRAP1, PCYT1A, FBRSL1, RUVBL2, FRMD8, CXCL2, KRT5, LGALS7B, CDK5RAP3, RFLNA, MEIKIN, GRID1,
PLAAT5, LGR6, DCLRE1B, IL20RB, DCST2, DCST1, THRSP, LAMC1, TUBB2A, DDIT4, APBB3, SLC35A4, SLC25A37, KRT76, SHFL, NUDT22, PITPNM1, SH3GLB1, SEC14L1, DEFB115, SERPINB9, SLC49A4, ANKRD11, CCDC179, LILRA6,
HLA-DMA, PKP3, STRC, GPR83, MMP19, KRT38, FBLN7, EFCAB12, TRIM15, IGLL5, RBFOX3, SLC12A6, ANXA8L1, NR1D1, MAGEB17, CSF1, GPRC5B, TPPP, NDUFA12, PLBD2, ADGRA1, CELA1, H2BC4, POLR2J3, ZNF823,
HAPLN3, LRCOL1, BTRC, ZNG1A, PAQR5, CLIC3, PTPMT1, FETUB, NCF2, SULT1A1, WDR44, EEF1AKMT3, MAGEE2, TEK, IL36A, TSPY10, WFDC10A, PLEKHB1, EMILIN1, TMEM53, ARMH1, IRF3, SPNS1, KRT77, RETSAT,
TDO2, AGAP2, H4C7, CHAC2, AMPD2, SMIM1, MIA3, CYP2U1, ZNF470, ZFR2, ZBTB7B, RPL26L1, PGA3, FRMPD2, PYGM, PFKFB2, NDST1, BFSP2, TRAF3IP2, RASSF6, SLC35E3, WDR4, NDUFV3, CARTPT, CALML6,
ADAMTS20, LCE3A, ARHGAP22, CCDC194, PLA2G6, PAQR4, TSEN54, OR52I2, CCL15, ZNF30, NSD1, PROP1, OR52M1, BID, SNX18, FCRL6, GJB4, HLA-DOB, SLC27A5, SNN, EDN3, UQCC1, SOCS2, HDGFL2, INHBE,
MYCN, PSTPIP2, STAB1, ADH1A, CHORDC1, SLTM, CRLF3, IRX6, TATDN3, GOLM1, BOK, CDYL, CAVIN2, PSMB2, TMEM82, STAT5B, PXMP4, ZNF727, ZPLD1, LLGL1, FRY, CD82, CCDC166, GTF3C5, SCIMP,
CACFD1, LCN2, EVL, ARF5, TWNK, HLA-DOA, SPMAP1, CYBA, CTSW, FASTKD3, PGCKA1, HRC, OR11H1, OR11H12, SLC16A1, LCAT, PWP1, DPYSL3, DNAJB11, SLC41A2, MSANTD1, GAGE12C, GAGE1, GAGE13, GAGE12H,
GAGE12J, GAGE12D, GAGE12E, GAGE12F, GAGE12G, GAGE2A, CDON, EPG5, SGPP1, UBE2S, SNX17, EIF2B4, CACNG5, LY6G5C, APOC2, MSH3, RESF1, HSFX1, AKAP5, ICAM1, PNKP, LLGL2, ITLN2, OR5W2, NAAA,
PPP2R5E, RIPOR1, CTRB2, GAST, KCTD15, SPAG5, LYPD6, TRIM35, OR1M1, TUBB4A, DLGAP5, PIP4K2A, DGCR6L, GCM2, NIPSNAP1, BEX2, BPIFB6, ALKBH1, SLIRP, SMARCD1, TIMM10, SPATA2L, MYEF2, SLC12A1, DRICH1,
GLT1D1, FOXN1, GNL3L, SLC34A3, NKX3-2, MYF5, CD177, ZC3H6, ZBTB42, AMOTL1, TNNI2, CDC73, ENDOV, ETDC, ITIH3, ST8SIA2, GANAB, CDKL4, MMP2, SYNJ2, SRGAP2B, RIC3, CYYR1, SIAH1, USP42,
HAGH, MAP3K19, SLC38A6, TRMT5, CD1D, TIMM17A, MYL12A, CYP27B1, CYTH1, HTR4, TLN1, CREB3L4, TMEM236, KLK6, FGF18, CLEC2L, SPINK8, MIX23, PLXNB3, ABCB11, SERPINA1, MEGF8, ARHGAP9, NNMT, TNS4,
SAFB, LRP1B, ZNF491, SHANK1, LEPROTL1, SLC46A3, SMIM9, ABCG5, UCN, BLOC1S5, SPATA19, BPIFB3, TREH, SIRT5, DEFB134, GOLGA6D, GOLGA6B, TMEM109, CCL13, ERCC2, ZNF148, ZSCAN29, NUP62CL, DNAAF6, UBXN1,
GPRIN2, PFKFB4, SLC12A8, TCEAL5, ISG20L2, METTL25B, PDGFRB, A2M, VCPIP1, AKT1, NIPAL3, GGTLC2, WDR81, RBMXL1, KYAT3, ZNF433, GNRH2, SGCZ, LYG2, TK1, PLA2G2C, CPNE1, SCN2A, PEX7, KCNE4,
OBSCN, PCBD1, TSSC4, CD37, SYNGAP1, HAP1, CYB5D1, ABHD14A, TLR8, ARHGEF37, SDC4, HIC2, SHARPIN, XRCC3, COBL, SRSF1, DPT, SYTL4, TPR, ODR4, CEP131, ZC3H3, WNT7B, SFTPA2, KCNT1,
URI1, H2AC14, NDUFA13, TSSK6, MAP4K5, HSPA5, COL26A1, KLHL5, PRKCSH, HTR6, RAD18, FNDC8, LRRCC1, DNAAF2, ZNF395, MTMR10, SOD2, CPSF3, USP48, ABCC3, U2AF1L4, MS4A3, ZNF582, CACNG7, ZIC5,
AARD, KCNN4, GRXCR2, SCAPER, SDF2L1, OR10H2, UBXN7, NPIPA3, ARHGAP1, KIAA1755, CD300LG, ABAT, TMEM11, DDIAS, KCTD7, CA14, POLR3H, FOSL1, KRT37, SNAP25, ZNF426, XAB2, WDR55, ZNF792, CRMP1,
SPTBN5, KIF20B, SEMA4B, TIGD2, CORO1C, TAS1R2, SERPINC1, GRK4, TEKT3, POLK, CABP5, TCERG1L, SNURF, THUMPD2, DMWD, OR10W1, SH2B3, OLR1, HLA-DMB, PRDM4, ZC3H7A, PLCB3, GRIFIN, PSG4, RNASE13,
EMP1, TRPV1, FLT3, ZNF552, ADI1, GK5, ACTRT1, CHADL, HADHA, SMIM41, SLX1A, SLX1B, RUMY4, SCAMP5, MIXL1, CXCL3, ZNF236, PTGER3, TIMM8B, TNFRSF10C, PDE4A, ZNF212, PUM2, SLC10A1, OTULINL,
COX6A2, RPUSD4, SIRAL1, ERAP1, ATG16L1, MMP7, AACS, TMEM170B, LIMK1, RRAS2, SHOX2, DSTYK, KPLCE, TTC24, SEMA6D, SLX4IP, SNRNP70, FIGNL2, EIF3CL, IGDCC4, SCAMP3, ABHD3, MIB1, TERB1, DGAT2L6,
KIAA0930, SRPK3, GPR68, LHFPL2, GOLGA6A, PFN1, IGFN1, FCER1G, NOXRED1, PPP2CA, FSCN3, PPY, CHURC1-FNTB, MTCH1, KRT16, RFPL2, SLC7A3, PLA2G4F, BET1, TCAP, SPATA17, KCNK7, RGL4, NOL3, KRT72,
NIM1K, C1QTNF8, QRICH2, LARP1B, CPAMD8, GPSM3, PRAMEF6, OR51M1, HSD17B7, HES6, TSNARE1, METTL27, COXFA4L2, TBC1D2B, SH2D7, HOOK3, UBR2, PSD2, TIFA, STEAP3, APOL1, GIPC1, MRGPRD, CLCN6, MTHFR,
ADCY5, DIP2A, GRIA2, ENTPD3, TBC1D3I, MAST4, ODAD3, IP6K2, ZNF276, TAPBP, PPP6R1, TSPO2, PERM1, NCKAP1L, THOC6, RBM47, ELMOD2, KIF16B, TBC1D8B, TMEM41B, PSME3, SPRR1A, CRKL, TGFB1I1, PI4KA,
TMPRSS2, GOLGA8R, GOLGA8O, SLC35G5, CLPS, UBE2B, FAM90A15, FAM90A20, FAM90A5, FAM90A13, FAM90A14, OR1A2, RNF224, OR2Z1, KATNIP, RFC4, DDX10, PPARA, ADM, ZNF160, TEX38, ETV5, APOBEC3B, DMXL2, NPAT,
ATM, TMCO4, CCDC28A, FAM170B, MATN1, DOP1B, SDC3, TTC34, CALCOCO1, SLC30A1, NOTUM, FBXO4, LHX9, TATDN1, DTD1, HARS1, SSUH2, CA5A, MALSU1, SBNO1, PRAMEF10, CLSTN1, DALRD3, NGF, KLF11,
IMPG1, ENKD1, INTS4, LRRC8C-DT, SLC26A4, WDFY2, DDR1, NPRL3, MT1X, MVD, RPL35, CHRNA3, KATNAL1, ERMP1, OSGEP, CD8B2, RXFP1, FOLH1, SEC14L3, SLC52A3, PPP2R2C, RAPGEF5, AWAT1, BNIP1, CHKB,
SLC36A2, NLRC3, CCDC42, SIMC1, MTURN, CCDC43, GJC2, TMED6, EHBP1, IRF6, AP4B1, TIMP3, CYB561A3, JAK3, CYP2C19, TAAR5, RXRB, SLC39A7, STX16, SYT15B, FAM162B, ZNF35, TSSK3, CLDN24, CT45A8,
FBXO6, SHC2, CDCA7, COX7C, SMARCA5, RARA, BPI, WDR87, LTK, TUBB8, SDHAF4, PATJ, CRIP2, HIBADH, ZNF546, SAR1B, TMEM60, ANKRD40, GNA13, ZNF285, KRTAP17-1, SMTNL2, LRRC47, PDYN, KCTD8,
TMEM8B, COMMD8, RAB3D, ZNF430, XG, CAVIN1, NAT8, PDSS2, ZNHIT3, ZNF595, TEX35, TRIM47, SYT2, FMOD, RAB39B, CEACAM6, PPIP5K2, GIN1, KCNN3, AZIN2, ZCWPW2, KBTBD4, CAPN11, IL23R, SMG1,
PRR14, CFAP54, LOXL4, ZDBF2, FOXO3, ASPRV1, ZNF585A, SFPQ, PLXNA3, TMEM239, FOXJ3, SNAPC5, PNMA6A, CNDP2, ALKBH7, SPATA31D1, LCK, TMEM138, MRPL49, FAU, XKR9, LACTB2, SLC47A1, SPATA25, SERINC4,
GDA, RNF227, CCDC9B, STMN3, SOX8, LMF1, DEFB119, ETHE1, RAP2B, CES3, KIF2A, TENM3, CLEC11A, EIF6, CPNE5, PDCD6, GNA15, HPCA, TOLLIP, UBXN6, TMEM202, TTBK2, CD22, OXCT2, ZNF564,
DNAJA2, ZC3H15, HMCN2, PNMA8C, CYB5R1, CHRM4, IRF7, ATP8B2, AHNAK2, SLC26A5, PRKAG1, ZNF365, GUCA1B, ARSH, TRMT10A, UQCRQ, LCORL, TREML4, GNRH1, ANGPTL8, ZDHHC13, MIB2, UMPS, BEND2, ATXN10,
OR52N5, LRRC38, PHF2, AGTRAP, SEL1L3, ITGB7, EWSR1, RELT, OSCP1, ZGRF1, CACNA1B, CYP17A1, ANKRD13D, NCOA2, CLCF1, INTS3, SUCLG2, ATP6V1H, OR4S2, DCAF15, HSPA12A, ZNF44, UBXN10, SLC2A11, NBPF10,
MYO1E, ZNF675, BIRC7, GMPPA, IFT74, GAPVD1, MAGEA9B, TPPP3, DBN1, LBR, FAM32A, REG3A, SCGB1C2, ZNF574, GBP1, ANO1, CALHM2, TRIM26, GUCY2C, FAM227A, CBY1, ERCC1, VPREB1, SGK3, TMEM255A,
FAAP20, JAK2, RDH13, PLEKHH3, TTPA, TRIM6-TRIM34, CHD6, B4GALT3, FAM9A, RELL1, RMI2, MAPK13, FLOT1, BTBD2, CPB2, IQCF1, CES4A, ACKR1, DUSP13A, DISP3, DDX51, NOC4L, SPATA21, CACHD1, PHC2,
RPL3L, SSH2, HBZ, PIP5KL1, ATP2B3, ZNF75A, KLF3, PET117, COX15, RFC2, MAP1LC3B, GPR25, RUFY4, CERS1, SAMD10, MUC13, TRAPPC2L, SRFBP1, TREML2, ZNF79, SGTA, NBPF6, SPRR1B, FCRLA, GGTLC3,
KRIT1, ANKIB1, EPS8L1, ASAP3, STAU2, VPS37C, CD7, MPEG1, SECTM1, BCKDHA, TRAPPC5, MUC2, CDK18, VWA5B2, TCEAL6, ARHGAP20, ZNF814, MARCHF7, GCGR, DEFA1B, DEFA1, TNFRSF21, LRRC63, EML2, MRAS,
WDR24, VAV3, ERCC6, ARHGEF7, NT5DC2, RPS6KB2, NDUFB9, FREY1, LPP, IFT43, TSPYL4, WDR41, PDLIM1, ARG2, TERT, MRPS35, OGFOD1, MUC12, YIPF7, KRTAP7-1, TAS2R5, ZNF862, STK26, MBD6, FAM120AOS,
RALB, TUBB8B, DCAF10, SSR4, PSMB11, PTK2B, CEACAM7, NHERF2, CSRP1, TXNDC2, SERAC1, MTSS2, PGAP1, HAL, ZNF337, MGAM2, SULT1C4, ABCC9, KCNH8, WDR18, CCT8, SLC25A36, TDRD3, GOT2, PRPS2,
CDK11A, CPT1A, ARHGEF10, TIPE2, TNFAIP8L2-SCNM1, PGAM4, ZC2HC1C, LY6H, IGFBP2, APOLD1, INTS15, PTAR1, TGOLN2, SH3TC1, CAPN9, CUTC, CHAMP1, ZBTB4, POLR2A, UGT2B17, PEDS1-UBE2V1, ALG12, NDRG3, USP51, RGPD1,
CD68, DLL4, SEPHS2, ALG5, UTP6, AUH, OSBPL2, PLEKHO2, GDPD3, PPFIBP1, TIRAP, ERRFI1, IST1, SIX2, TBC1D7, CRB2, CCDC197, NT5C1A, PRSS2, MIS18A, LCLAT1, PAGE2B, PPA1, BCAP31, KCNE3,
FUT2, TLR10, TFR2, GSTCD, CHI3L2, SLC25A22, MUC20, DAGLB, GALNT9, NANOS1, PRDX2, PRAMEF1, PRAMEF2, TNFRSF4, ATP11A, NLRP10, TRAPPC14, HSBP1, MOB3A, ATP5IF1, OR11H4, SACK1H, MANBA, MBOAT2, FAM156A,
BICC1, TRIM40, GGA1, LHB, POTEG, TAS2R41, ADGRG7, ADGRD2, NPAS4, CCDC172, GPR157, MARVELD3, TNFAIP2, KLHL21, USP12, GABRB2, MADCAM1, WNT4, WAS, GJC3, TTLL11, MID1IP1, PRR20G, REPS1, KICS2,
PPP4R3B, DNAJC5, RAB33A, FNDC1, GYS1, TMEM250, NPAS2, SSC4D, PLEKHF1, ADGRA2, CIMAP2, KCTD2, EXD2, KRT73, PTX4, ACTMAP, SSX4B, CETP, OR56A5, CASKIN1, LGALSL, PLEKHG4, RHBDL3, ADPRM, RBMY1D,
NLRP4, OSBPL3, TMUB1, ETNK2, SLC16A11, SLC25A23, DPYSL4, PRDM13, RHBDL1, LHX3, IL17RD, YARS2, SPACA7, TMEM89, OASL, CHRND, WDR47, CAMKK2, BBS1, LARS2, H1-8, QRFP, TMEM101, ZNF441, NDUFAF5,
INPP5D, SULT1A4, SKA1, LRRC75A, STRIT1, CPM, AMDHD2, TIGD7, HNRNPC, DEFB116, S100A4, S100A3, RFNG, FUCA2, CD276, SUN2, DNAL4, RPL27, WDR72, CIAO1, TMEM127, ZNF543, RALGPS1, JPH3, MTRF1L,
TMEM278, PET100, ESAM, LEP, EIF3A, GLI4, CDKN1B, BYSL, MED20, TAMALIN, IP6K1, CXCR5, PCBP3, ONECUT3, CATSPERZ, CA2, GFRA2, FCMR, SPATA18, GUK1, ZFYVE28, CFAP99, RAN, NAA10, ARHGAP4,
UBE2J2, HAX1, RPL34, CHST1, PRKRIP1, AMY2A, TGM7, ANKDD1A, ZNF512B, SPTSSA, MAT2B, LRRC9, TM7SF2, CRAT, COG6, GFRA4, NDUFB6, SGMS2, PDHX, GREP1, GCC2, LRRC25, NAPB, WDR3, COL18A1,
YDJC, CHMP1A, SPATA33, RAB7A, BIN3, ANO10, FAM110A, ACTL6B, DNA2, GRIN3B, GKAP1, SPAG8, SPRED3, DEGS2, EIF1, MMP21, KRT74, LMAN1L, NPS, SRGAP2, UBQLN4, PRSS55, ZNF185, ZNF596, PSENEN,
YIPF2, TIMM29, DPEP2, HSP90AB1, MYOG, TBC1D3, AMIGO1, BMP2K, ZNF648, LRRFIP1, USP39, LAIR1, LRRC72, ST6GALNAC4, PHGDH, DHRS7B, GOLPH3, MUC21, POLGARF, FAM220A, SMIM10L3, NPM2, SIK2, GLTPD2, GSTM3,
GMIP, VWA5A, ADAMTS15, NKAIN3, FAM13B, LINC02268, TMEM175, NSMAF, GJA4, TSPAN16, PROSER3, HSPB6, VSIG1, CENPL, IL27, EVC2, PPP4R1, KCNK12, SNAP47, POLR1H, NUDT21, USP17L3, USP17L2, USP17L8, ATG7,
EGLN2, FOLR2, ALLC, F8A1, F8A2, RNF141, ISYNA1, TPD52L3, LSMEM2, ERC2, RNF151, AGGF1, CYP4X1, KATNB1, MRPS24, TIMP1, IL36B, VPS26A, RIC8B, ALOX5, STX11, SLC22A25, SOAT2, CDK2AP1, GCHFR,
NR0B2, ST8SIA4, DLST, PRPS1L1, GK3, ZFP42, SYNE1, RNF121, CYP4V2, DDB1, ZNF492, GPR26, INPP5B, ZNF629, ETV6, UBD, GEMIN7, PMEPA1, PGM3, DNAH7, ERGIC1, POLR3E, GP1BB, SMC4, SLC47A2,
ODAD2, SLC25A21, APLNR, PLEKHA8, EMX1, ZFP36L1, RAB23, PITX2, CLDN11, SLCO2A1, SEC11A, CCM2, EIF4EBP3, RFFL, LIPJ, EML1, GTF2E1, MAFF, PRAF2, KATNA1, OR10J5, SLC44A4, S100A9, TRMT61B, BICRA,
NPIPB13, LENG9, DYNC2LI1, KRT75, TMPRSS4, EPB41L4A, HES4, DGKQ, IDUA, TRPC5, RTL4, LTB, SOS1, ZNF22, MAPK15, ABHD14A-ACY1, AKR1C1, PYDC1, CST4, SLC36A3, ZNF616, NTRK2, B4GALNT3, CIMAP1D, AP2A1,
AP3D1, OR5P2, NUP133, HLA-DQB2, HSFX4, NRXN1, CGB8, CGB3, PRKAR1B, OR11L1, SLC39A4, PCYT2, FNDC3B, PPP1R42, PRAMEF13, VTA1, KCNA7, VPREB3, HDAC3, RELL2, FHL5, RETNLB, ADSS1, PICK1, SNX27,
TDRD7, NUDT12, CCNA2, CD99L2, CCNB3, ZNF565, CPNE2, AFF4, EEF2, GNAZ, PAX1, IL38, TMEM171, SPPL3, SIGIRR, GIPC3, KDM4A, ZNF607, UAP1, ATP1B4, NPTX1, PMPCA, ENTR1, GADD45B, STAT6,
MT1B, PDLIM2, SPG7, LILRA4, ACOT11, ODF2, TREX2, FAM8A1, PEX6, USP46, RPN1, SCGB3A1, OR6C75, PRKN, RMP64, RIOK2, SPATA22, HGSNAT, MIPEP, KRTAP12-1, ZNF784, ITPKC, RECQL, TMEM214, GARIN3,
CCDC6, KPNB1, UBALD1, AMIGO2, STARD13, DNAJC18, HECTD4, FTSJ1, GPS1, SATB2, CACYBP, FBXO44, SIRPG, LMNB2, CNRIP1, HORMAD2, THAP5, PNPLA8, CHPT1, SGPL1, PLPPR2, RNFT2, SPRING1, SLC38A10, POMC,
TLDC2, SAA2-SAA4, CIMIP1, METTL9, RAD50, CCDC163, DNASE1L3, SAXO2, EFL1, CLTA, GNG3, ENSA, WNT2B, NCR3LG1, CLCNKB, METRN, REXO4, MSS51, GOLGA3, KCNK1, OR4C5, XRCC4, SYAP1, BTG3, NPB,
ELMOD3, ZNFX1, SERPINA2, TMEM86A, LRRC31, MUSK, GDAP1L1, PTMA, OR5F1, KRABD5, MYOC, HDAC6, EMCN, CSF3, SMIM21, NPIPA8, UBAC2, DTX1, DEFB121, ITSN2, ATP11C, EDF1, RARG, ADRA1B, LYPD6B,
CHMP1B, IFNGR1, TTR, COMMD4, ERLIN2, ACOT7, ZAR1, DAGLA, ZNF689, CCRL2, AGMO, MAGEB1, IGFL4, LAPTM5, STPG1, NPHP3, GABRA6, LCN9, DNASE1L1, GAS2L3, RAB6C, UGT2B10, SLC7A1, SLC10A3, MED12,
TRPC4AP, MZB1, PRAC1, CMTM2, KCNH6, KLF9, CD74, HMG20B, DENND4B, ZNF461, TBC1D12, CCNO, CXCL10, RNASE8, HMGB3, MSH4, IFNA2, HELZ2, AGBL4, ELAVL4, GAGE10, CD47, SLC7A5, NUDT17, ADAMTSL2,
DGCR2, MGST2, ONECUT1, S100A7A, GBGT1, DDX20, XAGE3, CSNK1A1L, TTLL10, PYGL, IL18BP, DCLK3, MORF4L2, GPT, FRRS1L, WFIKKN1, ASXL2, EIF1AY, SPHKAP, SPMAP2, GOLGA8G, HSPA12B, RGS11, MUC17, COMMD10,
CUZD1, KITLG, FOXP3, TMEM132B, DUXB, ITGA6, ZSCAN18, NDN, SETD1A, PLA2G4D, BAMBI, MUC6, UQCRC2, USP19, SLC7A4, CCDC136, GPX2, PRDM7, SMARCD3, NKD1, RLF, AKAP17A, RBP7, NKX2-2, EGFLAM,
TEX50, KIF21A, MMAA, KCNC2, LRTM2, HLA-DRB3, NDEL1, CRABP2, PLOD3, KEL, ADRA2C, PRSS8, EXOSC9, PRKCZ, DDAH2, ARHGDIA, IQGAP1, FAM174B, PELI1, S100A12, DLGAP2, PCDH20, PIGK, CHD4, GSDMB,
CCR7, ARF1, GPR4, ANO2, ABCC6, PLCG1, DCHS1, CCR6, NELFA, COG7, SCGB2A2, JMY, AGPAT2, HMCN1, MED4, PGF, CRBN, TTC9, ZNF232, IFI27, ELP3, CCDC68, TEX12, SLC45A4, HSD17B1,
FAM174A, OR5AN1, PLA2G2E, CENPS-CORT, GOLGA8S, SPATS2, PTGR2, CHL1, NHERF1, AQP12B, ANKK1, NUP155, ZNF141, IQCF6, TRIM11, GRK7, PPIH, H1-10, ARHGAP25, SFXN5, OR5D14, DUSP12, UBE4A, SYT14, TBC1D24,
SMIM35, MFSD11, ELFN1, PRPF4, CDC26, BCCIP, NEUROD2, ACOD1, LYPD1, HOOK1, CPLANE1, YJEFN3, CTDNEP1, ABHD16B, METTL3, VWA3A, KTN1, CISD3, PIGS, MROH2A, FBXO30, TTC21A, GOLT1A, IWS1, PGAP6,
LYPD2, IMPACT, GLIS1, CTXN2, NBR1, BRCA1, CHST7, AIFM1, AMN1, VSIG4, VCX2, VCX3A, PRKAG3, CES2, CIAO2B, RBM41, CYP2C18, SYNGR1, CIPC, NFKBIA, MYL3, ARSI, MAGIX, P4HA2, SRC,
CEACAM20, ITGAE, PKN3, RP9, BBS9, MESD, ZBED8L, LAMP5, IQCE, MATR3, TTC36, TAF11L2, GZMB, EDEM3, CCDC22, FCGR3B, ATAT1, CD80, SOD3, DDX55, ATN1, NKX2-4, TRAPPC13, SHLD3, KRT23,
SMLR1, TES, GNAI2, SAMD8, DHFR, KIF3B, EMC4, CT47C1, DVL3, ARID3B, ZNF678, FBXO3, UHRF1, ARRDC5, STAMBPL1, DCUN1D3, ATP6V0C, REV1, CMTR2, KCTD10, UBE3B, MMP16, PAIP1, SEC61G, PUM3,
PLAT, OR4F15, ADA, ELOVL7, IFIT2, KCNJ8, CTNNA1, SLURP2, DNAJA1, APTX, RLN3, RCAN2, ELP2, SLC39A6, FAM174C, YWHAH, CBLN1, AGBL5, MLF2, UBA7, GPNMB, SPINT4, ZSCAN10, KRT32, FAM246C,
FAM246B, OR11H2, FBXO24, APOE, RDH11, GABRR1, ZNF280D, MAB21L4, ASPSCR1, ANGPTL6, DHX30, TMEM102, WBP1, AFMID, RCN3, SYT15, KCNMA1, TMEM183A, ZC3H12B, ZC4H2, KLHL34, CCNK, LYSMD1, PCDHGA8, MMS19,
OPN1SW, GABRA5, RAI14, MON1A, HMGCL, AXL, NDUFAF4, OR9I1, PAX3, ACKR5, ABI1, XPNPEP1, FRMPD1, ARL16, CDC14C, TIGD6, CD38, SLC6A4, HIP1, TGM6, SPPL2C, DCHS2, CYP27A1, GUSB, CUTA,
RIMBP3B, ASTL, LRRK1, REPS2, SLC5A2, AFF2, ZNF563, TM2D1, DIAPH3, OR51T1, WSB2, TAF11L9, TAF11L10, TAF11L8, ZNF324, FXYD2, HMGB2, SLFN11, PCM1, FCN3, SMR3B, NLRP2, CDSN, VPS72, FAM187B,
GNPDA1, CNGA2, RETREG3, GIMAP1, GIMAP1-GIMAP5, PNMA3, DNAJC3, RANBP3L, OR5BS1, SLC16A10, NT5C, ATF7IP, CFAP53, TRA2A, GPRIN3, NCOA6, UXT, OR10K2, ANKRD31, KNG1, EIF2S2, HSD17B2, PLA2G15, GLYATL2, PEAK3,
PWP2, ERN1, PDIK1L, DGKA, SYT12, NEK6, PON2, OPHN1, PRR27, ALG8, MMRN1, LRRC74A, ANGEL1, ANKRD40CL, TRIM29, CCL27, FAM177B, DPPA3, PRAMEF11, PPP1R3G, MBD4, OR5J2, CRYBB2, GSK3A, AUNIP,
GARIN2, BCS1L, NR1I3, SERPINA7, IDH3B, AKAP8L, ADM5, PLCXD3, LELP1, DPYS, UBE2L3, CLK3, ATP13A5, CNTNAP1, NT5E, PHF7, TMEM233, OR2B6, USP35, KCTD21, DNAJC22, RASA4, RASA4B, RAB40C, COLGALT2
